# myelofibrosis

Organism: Mus musculus
Source: Alliance of Genome Resources disease annotations
Evidence codes: IEA electronic annotation; TAS traceable author statement

A myeloid neoplasm that is located in the bone marrow which results in bone marrow being replaced by fibrous (scar) tissue.

Associated genes (19):
- Asxl1 (ASXL transcriptional regulator 1): implicated via orthology, IEA based on ASXL1 (Hsa)
- Calr (calreticulin): implicated, TAS (Calr<tm1(CALR*)Argr>) PMID:29282219 | implicated via orthology, IEA based on CALR (Hsa)
- Cdc42 (cell division cycle 42): implicated via orthology, IEA based on Cdc42 (Dme)
- Ercc1 (excision repair cross-complementing rodent repair deficiency, complementation group 1): marker via orthology, IEA based on ERCC1 (Hsa)
- Ercc2 (excision repair cross-complementing rodent repair deficiency, complementation group 2): implicated via orthology, IEA based on ERCC2 (Hsa)
- Ezh2 (enhancer of zeste 2 polycomb repressive complex 2 subunit): implicated via orthology, IEA based on EZH2 (Hsa)
- Flt3 (FMS-like tyrosine kinase 3): marker via orthology, IEA based on FLT3 (Hsa)
- Flt3l (FMS-like tyrosine kinase 3 ligand): marker via orthology, IEA based on FLT3LG (Hsa)
- Gata1 (GATA binding protein 1): implicated, TAS (Gata1<tm2Sho>) PMID:12149188 | marker via orthology, IEA based on GATA1 (Hsa)
- Hfe (homeostatic iron regulator): implicated via orthology, IEA based on HFE (Hsa)
- Jak2 (Janus kinase 2): implicated, TAS (Jak2<tm1.1Jlvl>) PMID:20472827; TAS (Tg(H2-K<b>-Jak2*V617F)2Shmd) PMID:18033315 | implicated via orthology, IEA based on JAK2 (Hsa)
- Kmt2a (lysine (K)-specific methyltransferase 2A): implicated via orthology, IEA based on KMT2A (Hsa)
- Mpl (Mpl proto-oncogene, thrombopoietin receptor): implicated via orthology, IEA based on MPL (Hsa), Mpl (Rno)
- Myb (Myb proto-oncogene, transcription factor): implicated, TAS (Myb<boo>) PMID:20610815
- Ncor2 (nuclear receptor co-repressor 2): implicated, TAS (Ncor2<tm1Rev>) PMID:24191050
- Setbp1 (SET binding protein 1): implicated via orthology, IEA based on SETBP1 (Hsa)
- Sh2b3 (SH2B adaptor protein 3): implicated via orthology, IEA based on SH2B3 (Hsa)
- Tgfb1 (transforming growth factor, beta 1): marker via orthology, IEA based on TGFB1 (Hsa)
- Trp53 (transformation related protein 53): marker via orthology, IEA based on TP53 (Hsa)

Identifier: DOID:4971
Synonyms: Agnogenic Myeloid Metaplasia; agnogenic myeloid metaplasias; aleukemic myelosis; bone marrow fibroses; Bone Marrow Fibrosis; Chronic Idiopathic Myelofibrosis
Parent terms: is a myeloid neoplasm
